# positive regulation of mitotic cell cycle phase transition

Organism: Homo sapiens
Source: miEAA, miRPathDB GO Biological process mature

microRNAs (34):
hsa-miR-106a-5p, hsa-miR-130a-3p, hsa-miR-138-5p, hsa-miR-145-5p, hsa-miR-146a-5p, hsa-miR-155-5p, hsa-miR-15a-5p, hsa-miR-15b-5p, hsa-miR-16-5p, hsa-miR-185-5p, hsa-miR-192-5p, hsa-miR-193b-3p, hsa-miR-195-5p, hsa-miR-196a-5p, hsa-miR-196b-5p, hsa-miR-206, hsa-miR-210-3p, hsa-miR-212-3p, hsa-miR-26a-5p, hsa-miR-27a-5p, hsa-miR-29a-3p, hsa-miR-3191-5p, hsa-miR-422a, hsa-miR-424-5p, hsa-miR-494-3p,
hsa-miR-497-5p, hsa-miR-503-5p, hsa-miR-548at-5p, hsa-miR-574-3p, hsa-miR-6789-5p, hsa-miR-6838-5p, hsa-miR-92a-3p, hsa-miR-935, hsa-miR-99a-5p
